# Rett syndrome

Organism: Homo sapiens
Source: Enrichr library Rare Diseases AutoRIF Gene Lists
Set type: genes associated with a disease
Resource: https://amp.pharm.mssm.edu/geneshot/

Genes (129):
EPM2A, IRAK2, DLX5, GDNF, PTEN, PTER, ABR, FXYD1, NOVA1, CDKN1A, RYR1, KIT, SLC9A6, MECP2, CFD, TCF4, TSC1, MEF2C, DLG4, NTS, BDNF, CREBBP, HP, MARCO, TF,
FOXG1, UBC, TBL1XR1, PTH, CD4, WDR45, GSK3B, GFAP, SNRPN, MBD2, ARSD, TYR, MYC, MOS, FOS, MBD3, MTOR, TPM3, DGCR8, DYRK1A, CRH, UBE3A, IGF1, POLE, GLA,
L1CAM, DLX6, SMC1A, MBD4, HTT, TG, DNMT1, SIRT1, CX3CR1, ARX, PALM, SHANK3, NCOR1, TRIO, PSD, MPG, KCNQ2, HDAC2, GAK, ATR, CHAT, NTNG1, PTMS, CA2, INS,
SCN2A, MAP2, HDAC3, HIPK2, SIN3A, CDKL5, FMR1, SOX2, RHO, STXBP1, HDAC6, PRKD1, SCN1A, DNMT3A, HDAC1, GRPR, SCARB1, NAV1, PCDH19, NF1, HOOK1, IQSEC2, LYST, STAR, IRAK1,
GRM5, PAM, CA3, IGFBP3, DNMT3B, DCX, GABRB3, FOLR1, IDE, KDM1A, TET1, POMC, PRKN, ATRX, DROSHA, TCF7L2, NGF, MBD5, GPI, MBD1, CA1, GAN, REN, KCNJ10, RPS6,
CREB1, F2, MOK, TSC2
